# Golgi vesicle fusion to target membrane

Organism: Mus musculus
Source: Gene Ontology annotations
Aspect: biological process
Evidence codes: IEA electronic annotation; ISO sequence orthology

The joining of the lipid bilayer membrane around a Golgi transport vesicle to the target lipid bilayer membrane.

Genes annotated directly (2):
- Rab8a (RAB8A, member RAS oncogene family): involved in, IEA; ISO
- Nkd2 (naked cuticle 2): involved in, IEA; ISO

Identifier: GO:0048210
Synonyms: Golgi-derived vesicle fusion to target membrane
Parent terms: is a vesicle fusion; part of Golgi vesicle transport
